# intracellularly cGMP-activated cation channel activity

Organism: Sus scrofa
Source: Gene Ontology annotations
Aspect: molecular function
Evidence codes: IBA biological aspect of ancestor; IEA electronic annotation; ISS sequence or structural similarity

Enables the transmembrane transfer of a cation by a channel that opens when intracellular cGMP has been bound by the channel complex or one of its constituent parts.

Genes annotated directly (7):
- CNGA3 (cyclic nucleotide gated channel subunit alpha 3): enables, IBA; IEA
- CNGA4 (cyclic nucleotide gated channel subunit alpha 4): enables, IBA
- AQP1 (aquaporin 1): enables, IEA; ISS
- CNGB1 (cyclic nucleotide gated channel subunit beta 1): enables, IBA
- CNGA2 (cyclic nucleotide gated channel subunit alpha 2): enables, IBA; IEA
- CNGA1 (cyclic nucleotide gated channel subunit alpha 1): enables, IEA
- CNGB3 (cyclic nucleotide gated channel subunit beta 3): enables, IBA; IEA

Identifier: GO:0005223
Synonyms: intracellular cGMP activated cation channel activity; intracellular cGMP-activated cation channel activity
Parent terms: is a intracellularly cyclic nucleotide-activated monoatomic cation channel activity
